Crocidura horsfieldii: curated Gene Ontology annotations
Source: UniProt-GOA
Evidence codes: ISS sequence or structural similarity

mitochondrial inner membrane (cellular component, GO:0005743)
- MT-CYB (Cytochrome b): located in, ISS
